Compounds and their targets, Probes & Drugs
Organism: Homo sapiens

PD172252: RIPK2 (biochemical pActivity 8.1); XIAP (biochemical pActivity 8.1)
RIPK2-IN-5: RIPK2 (biochemical pActivity 8.29)
PD128597: RIPK2 (biochemical pActivity 8.3; cellular pActivity 8.22)
RIP2 Kinase Inhibitor 3: RIPK2 (biochemical pActivity 8.43); KCNH2 (cellular pActivity 4.84)
RIP2 kinase inhibitor 2: RIPK2 (biochemical pActivity 8.45); KCNH2 (cellular pActivity 4.52)
PD172244: RIPK2 (biochemical pActivity 8.5); XIAP (biochemical pActivity 8.5)
PD172260: RIPK2 (biochemical pActivity 8.5); XIAP (biochemical pActivity 8.5)
Zharp2-1: RIPK2 (biochemical pActivity 8.51)
PD172264: RIPK2 (biochemical pActivity 8.6); XIAP (biochemical pActivity 8.6)
GSK2983559 active metabolite: RIPK2 (biochemical pActivity 8.7); GAK (biochemical pActivity 5.09); NOD2 (cellular pActivity 8.14)
PD172246: RIPK2 (biochemical pActivity 8.7); XIAP (biochemical pActivity 8.7)
GSK2983559: RIPK2 (biochemical pActivity 9.11; cellular pActivity 7.42)
PD172236: RIPK2 (cellular pActivity 6.4)
RIPK2/3-IN-2: RIPK2 (cellular pActivity 8.0); RIPK3 (cellular pActivity 7.74)
PD141637: RIPK2 (cellular pActivity 8.7)
PD172258: RIPK2 (cellular pActivity 8.85)
GW566221B: RIPK2 (inhibitor; biochemical pActivity 6.08); EGFR (inhibitor; biochemical pActivity 7.36)
GW445015X: RIPK2 (inhibitor; biochemical pActivity 6.1)
GW445014X: RIPK2 (inhibitor; biochemical pActivity 6.11); RAF1 (biochemical pActivity 6.6)
GW439255X: RIPK2 (inhibitor; biochemical pActivity 6.36)
RIPK-IN-4: RIPK2 (inhibitor; biochemical pActivity 8.52)
RIPK3-IN-3: RIPK3 (biochemical pActivity 7.85); RIPK1 (biochemical pActivity 5.09)
SZM679: RIPK3 (inhibitor; biochemical pActivity 5.3); RIPK1 (inhibitor; biochemical pActivity 8.07)
GW407034X: RIPK3 (inhibitor; biochemical pActivity 6.37); RIPK2 (inhibitor; biochemical pActivity 6.72)
RIPK3 inhibitor 42: RIPK3 (inhibitor; biochemical pActivity 7.09); RIPK1 (inhibitor; biochemical pActivity 5.3)
LK01003: RIPK3 (inhibitor; biochemical pActivity 8.7; cellular pActivity 6.07)
PD243633: RMLD (biochemical pActivity 6.05)
HAT Inhibitor II: RMTA (biochemical pActivity 4.05); EP300 (biochemical pActivity 5.3)
BDBM50376135: RMTA (biochemical pActivity 4.16)
STILBAMIDINE: RMTA (biochemical pActivity 4.52); PRMT1 (biochemical pActivity 4.46); PRMT5 (cellular pActivity 4.36)
PD016125: RNASE1 (biochemical pActivity 5.16)
Arabinouridine 3'-phosphate: RNASE1 (biochemical pActivity 5.22)
PD128020: RNASE1 (biochemical pActivity 6.62)
PD059965: RNASE1 (biochemical pActivity 7.57); RNASE2 (biochemical pActivity 6.75)
PD193934: RNASE1 (cross-linking agent; covalent)
PD193937: RNASE1 (inhibitor; covalent)
PD195351: RNASE1 (inhibitor; covalent)
RNase L-IN-2: RNASEL (biochemical pActivity 4.79)
RNase L-IN-1: RNASEL (cellular pActivity 4.8)
Nimbolide: RNF114 (biochemical pActivity 6.14)
